# female meiosis I

Organism: Macaca mulatta
Source: Gene Ontology annotations
Aspect: biological process
Evidence codes: IBA biological aspect of ancestor; IEA electronic annotation

The cell cycle process in which the first meiotic division occurs in the female germline.

Genes annotated directly (3):
- MEIOC (meiosis specific with coiled-coil domain): involved in, IBA; IEA
- MEIOB (meiosis specific with OB-fold): involved in, IEA
- HSF2BP (heat shock transcription factor 2 binding protein): involved in, IEA

Further genes annotated to more specific terms (1):
NDC80

Identifier: GO:0007144
Synonyms: female meiosis I nuclear division
Parent terms: is a meiosis I; is a female meiotic nuclear division
Child terms with annotated genes: spindle assembly involved in female meiosis I (1)
